Gene list: Abnormality Of The Ovary
Species: Homo sapiens
Database: Harmonizome dataset DisGeNET Gene-Disease Associations
Description: An abnormality of the ovary. (Human Phenotype Ontology, HP_0000137)
Link: https://www.disgenet.org/browser/0/1/0/C4021818
Set type: disease
Association: gene-disease associations curated from genetic association studies
Measurement: genetic association by data aggregation from genome-wide association and other genetic association studies

Genes (7):
- BBS1 (Bardet-Biedl syndrome 1)
- CCDC28B (coiled-coil domain containing 28B)
- GALT (galactose-1-phosphate uridylyltransferase)
- MYC (MYC proto-oncogene, bHLH transcription factor)
- PLG (plasminogen)
- STAG3 (STAG3 cohesin complex component)
- WNT4 (Wnt family member 4)
